# negative regulation of sequestering of calcium ion

Organism: Mus musculus
Source: miEAA, miRPathDB GO Biological process mature

microRNAs (2):
mmu-miR-16-5p, mmu-miR-211-5p
